# MicroRNA MIR506 family

Organism: Homo sapiens
Source: HGNC gene groups

References: PMID:27542202, PMID:29374066.

Members (18):
- MIR506 (microRNA 506)
- MIR507 (microRNA 507)
- MIR508 (microRNA 508)
- MIR509-1 (microRNA 509-1)
- MIR509-2 (microRNA 509-2)
- MIR509-3 (microRNA 509-3)
- MIR510 (microRNA 510)
- MIR511 (microRNA 511)
- MIR512-1 (microRNA 512-1)
- MIR512-2 (microRNA 512-2)
- MIR513A1 (microRNA 513a-1)
- MIR513A2 (microRNA 513a-2)
- MIR513B (microRNA 513b)
- MIR513C (microRNA 513c)
- MIR514A1 (microRNA 514a-1)
- MIR514A2 (microRNA 514a-2)
- MIR514A3 (microRNA 514a-3)
- MIR514B (microRNA 514b)

Identifier: HGNC group 1788
Parent terms: subgroup of MicroRNAs (MIR)
